# GOBP_MONONUCLEAR_CELL_MIGRATION

Organism: Mus musculus
Source: MSigDB 2026.2.Mm, GO biological process

mononuclear cell migration

Members (227):
Abcc1, Abl1, Abl2, Adam10, Adam17, Adam8, Adtrp, Ager, AI182371, Aif1, Aire, Akirin1, Akt1, Alox5, Ano6, Anxa1, Apod, App, Arhgef5, Artn, Asb2, Ascl2, C1qbp, C3ar1, C5ar1,
Cadm1, Calca, Calr, Ccdc92, Ccl1, Ccl12, Ccl19, Ccl2, Ccl20, Ccl21a, Ccl21b, Ccl26, Ccl27a, Ccl3, Ccl5, Ccl7, Ccn3, Ccr1, Ccr1l1, Ccr2, Ccr6, Ccr7, Cd200, Cd200r1, Cd209a,
Cd209c, Cd209e, Cd47, Cd69, Cd81, Cd9, Cd99l2, Cdc42, Ch25h, Cklf, Cmklr1, Coro1c, Creb3, Crk, Crkl, Crtam, Csf1, Csf1r, Ctsg, Cx3cl1, Cx3cr1, Cxcl10, Cxcl12, Cxcl13, Cxcl14,
Cxcl16, Cxcl17, Cxcr3, Cyp19a1, Cyp4f13, Cyp7b1, Defb25, Dock8, Dsg4, Dusp1, Ecm1, Edn2, Ednrb, Emilin1, Enpp1, Eps8, Ext1, F11r, Fadd, Flt1, Fpr2, Fut4, Fut7, Gas6, Gata3,
Gba1, Gcsam, Ggt5, Gnai1, Gpr15, Gpr15lg, Gpr183, Gpr25, Gpr35, Grem1, H2bc1, Hc, Hmgb1, Hsd3b7, Icam1, Icam2, Ifnb1, Il12a, Il27ra, Il34, Il4, Itga4, Itgal, Itgb3, Itgb7,
Jam2, Jam3, Jaml, Kcnn4, Klrk1, Lgals3, Lgals9, Lgmn, Lrch1, Lrp12, Lyn, Madcam1, Mapk1, Mapk3, Mcoln2, Mdk, Med23, Mia3, Mif, Mmp14, Mmp2, Mmp28, Mmp9, Mospd2, Msmp,
Msn, Mst1, Mstn, Mtus1, Myo1g, Myo9b, Nbl1, Nedd9, Ninj1, Nlrp12, Nup85, Oxsr1, P2rx4, P2ry12, P4hb, Padi2, Pdgfb, Pdgfd, Pecam1, Pla2g7, Plcb1, Plec, Plg, Prcd, Ptgdr2,
Ptger2, Ptk2, Ptk2b, Ptprj, Ptpro, Pycard, Rarres2, Retnlg, Rhoa, Ripk3, Ripor2, Ror2, Rpl13a, Rps19, Rtn4, S100a14, S1pr1, Selenok, Serpine1, Sirpa, Slamf1, Slamf8, Slamf9, Slc12a2, Slc8b1,
Slit2, Spi1, Spn, Spns2, Stap1, Stk10, Stk39, Tafa4, Tbx21, Tgfb1, Thbs1, Tmem102, Tnfrsf14, Tnfsf11, Tnfsf14, Tnfsf18, Tnfsf4, Trem1, Trem2, Trim55, Trpm2, Trpm4, Trpv4, Wasl, Wnk1,
Wnt5a, Xcl1

Exact source: GO:0071674
